Organism: Homo sapiens
Source: Harmonizome dataset Pathway Commons Protein-Protein Interactions
Set type: interacting protein
Association: protein-protein associations from low-throughput or high-throughput protein-protein interaction data
Measurement: association by data aggregation

Genes (18):
ABL1, CMTM5, CPLX1, FYN, GAD2, GRB2, HAAO, JUN, MYC, NCK1, PPP2CA, PPP2CB, PRKACA, PRKCE, RIMS1, SNAP25, STX1A, STXBP1

Gene list: GAD1
glutamate decarboxylase 1 (brain, 67kDa). This gene encodes one of several forms of glutamic acid decarboxylase, identified as a major autoantigen in insulin-dependent diabetes. The enzyme encoded is responsible for catalyzing the production of gamma-aminobutyric acid from L-glutamic acid. A pathogenic role for this enzyme has been identified in the human pancreas since it has been identified as an autoantigen and an autoreactive T cell target in insulin-dependent diabetes. This gene may also play a role in the stiff man syndrome. Deficiency in this enzyme has been shown to lead to pyridoxine dependency with seizures. Alternative splicing of this gene results in two products, the predominant 67-kD form and a less-frequent 25-kD form. [provided by RefSeq, Jul 2008] (NCBI Entrez Gene Database, 2571)
Link: http://www.ncbi.nlm.nih.gov/gene/2571
